# positive regulation of defense response to virus by host

Organism: Sus scrofa
Source: Gene Ontology annotations
Aspect: biological process
Evidence codes: IBA biological aspect of ancestor; IEA electronic annotation; ISS sequence or structural similarity

Any host process that results in the promotion of antiviral immune response mechanisms, thereby limiting viral replication.

Genes annotated directly (4):
- HSP90AA1 (heat shock protein 90 alpha family class A member 1): involved in, ISS
- IL23A (interleukin 23 subunit alpha): involved in, IBA; IEA
- CGAS (cyclic GMP-AMP synthase): involved in, ISS; IBA; IEA
- RIGI (RNA sensor RIG-I): involved in, IEA; ISS

Genes annotated directly: involved in, IEA (13):
SELENOK MAVS DTX3L PTPN22 STING1 IL23R IL12B PARP9 TRIM6 SIN3A TOMM70 TRIM44 ZDHHC1

Identifier: GO:0002230
Synonyms: positive regulation of antiviral response by host; up regulation of antiviral response by host; up-regulation of antiviral response by host; upregulation of antiviral response by host
Parent terms: is a regulation of defense response to virus by host
